# myasthenia gravis

Organism: Danio rerio
Source: Alliance of Genome Resources disease annotations
Evidence codes: IEA electronic annotation

An autoimmune disease of the nervous system that has material basis in antibodies to acetylcholine receptors at the neuromuscular junction, has symptom ptosis, has symptom diplopia, has symptom dysphagia, has symptom dysarthria, has symptom muscle weakness and has symptom shortness of breath.

Associated genes (45):
- ache (acetylcholinesterase (Yt blood group)): implicated via orthology, IEA based on ACHE (Hsa)
- adrb2a (adrenoceptor beta 2, surface a): implicated via orthology, IEA based on ADRB2 (Hsa)
- adrb2b (adrenoceptor beta 2, surface b): implicated via orthology, IEA based on ADRB2 (Hsa)
- arpc5a (actin related protein 2/3 complex, subunit 5A): marker via orthology, IEA based on Arpc5 (Rno)
- arpc5b (actin related protein 2/3 complex, subunit 5B): marker via orthology, IEA based on Arpc5 (Rno)
- bfb (complement component bfb): implicated via orthology, IEA based on Cfb (Rno)
- c3a.1 (complement C3a, tandem duplicate 1): marker via orthology, IEA based on C3 (Rno)
- c3a.2 (complement C3a, tandem duplicate 2): marker via orthology, IEA based on C3 (Rno)
- c3a.4 (complement C3a, tandem duplicate 4): marker via orthology, IEA based on C3 (Rno)
- c6.1 (complement component 6, duplicate 1): implicated via orthology, IEA based on C6 (Rno)
- cd40lg (CD40 ligand): implicated via orthology, IEA based on Cd40lg (Rno)
- cfbl (complement factor b, like): implicated via orthology, IEA based on Cfb (Rno)
- chrm1a (cholinergic receptor, muscarinic 1a): implicated via orthology, IEA based on CHRM1 (Hsa)
- chrm1b (cholinergic receptor, muscarinic 1b): implicated via orthology, IEA based on CHRM1 (Hsa)
- chrna1 (cholinergic receptor nicotinic alpha 1 subunit): implicated via orthology, IEA based on CHRNA1 (Hsa)
- ctsl.1 (cathepsin L.1): marker via orthology, IEA based on Ctsl (Rno)
- ctsla (cathepsin La): marker via orthology, IEA based on Ctsl (Rno)
- ctslb.4 (ctslb.4): marker via orthology, IEA based on Ctsl (Rno)
- cxcr3.1 (C-X-C motif chemokine receptor 3, tandem duplicate 1): implicated via orthology, IEA based on Cxcr3 (Rno) | marker via orthology, IEA based on CXCR3 (Hsa), Cxcr3 (Rno)
- cxcr3.2 (C-X-C motif chemokine receptor 3, tandem duplicate 2): marker via orthology, IEA based on CXCR3 (Hsa)
- cxcr3.3 (chemokine (C-X-C motif) receptor 3, tandem duplicate 3): marker via orthology, IEA based on CXCR3 (Hsa), Cxcr3 (Rno) | implicated via orthology, IEA based on Cxcr3 (Rno)
- esr2a (estrogen receptor 2a): marker via orthology, IEA based on ESR2 (Hsa)
- esr2b (estrogen receptor 2b): marker via orthology, IEA based on ESR2 (Hsa)
- fas (Fas cell surface death receptor): marker via orthology, IEA based on FAS (Hsa)
- il15 (interleukin 15): marker via orthology, IEA based on Il15 (Rno)
- il2rb (interleukin 2 receptor subunit beta): implicated via orthology, IEA based on IL2RB (Hsa)
- il4r.1 (interleukin 4 receptor, tandem duplicate 1): marker via orthology, IEA based on Il4r (Rno)
- il4r.2 (interleukin 4 receptor, tandem duplicate 2): marker via orthology, IEA based on Il4r (Rno)
- mhc2d8.45b1 (major histocompatibility complex class II d8.45b1): implicated via orthology, IEA based on HLA-DRB1 (Hsa); IEA based on HLA-DQB1 (Hsa), HLA-DRB1 (Hsa); IEA based on HLA-DQB1 (Hsa)
- mhc2daa (major histocompatibility complex class II DAA gene): implicated via orthology, IEA based on HLA-DQA1 (Hsa)
- mhc2dab (major histocompatibility complex class II DAB gene): implicated via orthology, IEA based on HLA-DRB1 (Hsa); IEA based on HLA-DQB1 (Hsa), HLA-DRB1 (Hsa); IEA based on HLA-DQB1 (Hsa)
- mhc2dbb (major histocompatibility complex class II DBB gene): implicated via orthology, IEA based on HLA-DQB1 (Hsa), HLA-DRB1 (Hsa); IEA based on HLA-DQB1 (Hsa); IEA based on HLA-DRB1 (Hsa)
- mhc2dcb (major histocompatibility complex class II DCB gene): implicated via orthology, IEA based on HLA-DQB1 (Hsa), HLA-DRB1 (Hsa); IEA based on HLA-DRB1 (Hsa); IEA based on HLA-DQB1 (Hsa)
- mhc2dga (major histocompatibility complex class II DGA gene): implicated via orthology, IEA based on HLA-DQA1 (Hsa)
- mhc2dgb (major histocompatibility complex class II DGB gene): implicated via orthology, IEA based on HLA-DQB1 (Hsa), HLA-DRB1 (Hsa); IEA based on HLA-DRB1 (Hsa); IEA based on HLA-DQB1 (Hsa)
- musk (muscle, skeletal, receptor tyrosine kinase): marker via orthology, IEA based on MUSK (Hsa) | implicated via orthology, IEA based on Musk (Rno)
- myog (myogenin): marker via orthology, IEA based on Myog (Rno)
- ptpn22 (protein tyrosine phosphatase non-receptor type 22): implicated via orthology, IEA based on PTPN22 (Hsa)
- rapsn (receptor-associated protein of the synapse, 43kD): marker via orthology, IEA based on Rapsn (Rno)
- si:busm1-194e12.8 (si:busm1-194e12.8): implicated via orthology, IEA based on HLA-DQA1 (Hsa)
- si:dkey-239j18.2 (si:dkey-239j18.2): marker via orthology, IEA based on Ctsl (Rno)
- zgc:123107 (zgc:123107): implicated via orthology, IEA based on HLA-DQA1 (Hsa)
- zgc:174153 (zgc:174153): marker via orthology, IEA based on Ctsl (Rno)
- zgc:174154 (zgc:174154): marker via orthology, IEA based on Ctsl (Rno)
- zgc:174855 (zgc:174855): marker via orthology, IEA based on Ctsl (Rno)

Further genes annotated to more specific terms (2):
chata chatb

Identifier: DOID:437
Synonyms: generalized myasthenia gravis
Parent terms: is a autoimmune disease of musculoskeletal system; is a autoimmune disease of peripheral nervous system; is a neuromuscular junction disease
Child terms with annotated genes: congenital myasthenic syndrome 6 (2)
